PMC7299312-pgen.1008601.s013.xlsx-Endo IV UP All treatments-Unnamed 10
Homo sapiens, Enrichr library Rummagene signatures

Study: PMC7299312
Set type: gene sets mined from supplementary tables of open-access papers
Resource: https://rummagene.com/

Labelled up (38):
- TXNIP (thioredoxin interacting protein)
- CD109 (CD109 molecule)
- TPST1 (tyrosylprotein sulfotransferase 1)
- RASL11A (RAS like family 11 member A)
- RNF19A (ring finger protein 19A, RBR E3 ubiquitin protein ligase)
- MAP3K4 (mitogen-activated protein kinase kinase kinase 4)
- ARHGAP20 (Rho GTPase activating protein 20)
- SYTL4 (synaptotagmin like 4)
- HOMER1 (homer scaffold protein 1)
- PGM2L1 (phosphoglucomutase 2 like 1)
- KIAA1217 (KIAA1217)
- ADRA2C (adrenoceptor alpha 2C)
- EMP2 (epithelial membrane protein 2)
- OSGIN2 (oxidative stress induced growth inhibitor family member 2)
- ALOX5AP (arachidonate 5-lipoxygenase activating protein)
- PCBP3 (poly(rC) binding protein 3)
- PID1 (phosphotyrosine interaction domain containing 1)
- AVPR1A (arginine vasopressin receptor 1A)
- PPP1R14A (protein phosphatase 1 regulatory inhibitor subunit 14A)
- THBD (thrombomodulin)
- STARD5 (StAR related lipid transfer domain containing 5)
- ANG (angiogenin)
- NPC1 (NPC intracellular cholesterol transporter 1)
- MFGE8 (milk fat globule EGF and factor V/VIII domain containing)
- SAMHD1 (SAM and HD domain containing deoxynucleoside triphosphate triphosphohydrolase 1)
- SRPX (sushi repeat containing protein X-linked)
- SLC29A1 (solute carrier family 29 member 1 (Augustine blood group))
- CDKL1 (cyclin dependent kinase like 1)
- PRDX4 (peroxiredoxin 4)
- ELMO1 (engulfment and cell motility 1)
- HIPK3 (homeodomain interacting protein kinase 3)
- ARRDC4 (arrestin domain containing 4)
- ADAMTS2 (ADAM metallopeptidase with thrombospondin type 1 motif 2)
- PRXL2A (peroxiredoxin like 2A)
- PEMT (phosphatidylethanolamine N-methyltransferase)
- ABLIM1 (actin binding LIM protein 1)
- GLUL (glutamate-ammonia ligase)
- LPL (lipoprotein lipase)
